CDP-diacylglycerol-glycerol-3-phosphate 3-phosphatidyltransferase activity
Homo sapiens, Gene Ontology annotations

Catalysis of the reaction: sn-glycerol 3-phosphate + CDP-diacylglycerol = 3-(3-sn-phosphatidyl)-sn-glycerol 1-phosphate + CMP + H+.

Identifier: GO:0008444
Parent terms: is a CDP-alcohol phosphatidyltransferase activity
Aspect: molecular function
Evidence codes: IBA biological aspect of ancestor; IEA electronic annotation; ISS sequence or structural similarity

Genes annotated directly (1):
- PGS1 (phosphatidylglycerophosphate synthase 1): enables, IEA; ISS; IBA
